Organism: Homo sapiens
Source: DGIdb

Targets (17):
- NR3C1 (nuclear receptor subfamily 3 group C member 1): agonist; ChEMBL, GuideToPharmacology, TEND, TdgClinicalTrial
- MYC (MYC proto-oncogene, bHLH transcription factor): NCI
- CXCL10 (C-X-C motif chemokine ligand 10): NCI
- AR (androgen receptor): DTC
- ITGB2 (integrin subunit beta 2): NCI
- BCL2 (BCL2 apoptosis regulator): NCI
- TP53 (tumor protein p53): JAX-CKB, NCI
- BDNF (brain derived neurotrophic factor): NCI
- TRPC5 (transient receptor potential cation channel subfamily C member 5): activator; GuideToPharmacology
- IL2RA (interleukin 2 receptor subunit alpha): NCI
- IL5 (interleukin 5): NCI
- SERPINE1 (serpin family E member 1): PharmGKB
- ABCB1 (ATP binding cassette subfamily B member 1): PharmGKB
- IFNG (interferon gamma): NCI
- NFE2L2 (NFE2 like bZIP transcription factor 2): DTC
- ANXA1 (annexin A1): TEND
- CD80 (CD80 molecule): NCI

Compound: METHYLPREDNISOLONE
